# viable branched, curved, elongated vegetative cell

Organism: Schizosaccharomyces pombe
Source: PomBase single-locus phenotype annotations

A cell morphology phenotype observed in the vegetative growth phase of the life cycle in which a cell is viable, branched, septated, elongated, and is curved along the long axis.

Genes whose perturbation gives this phenotype (4):
- med18 (mediator complex subunit Med18): med18delta (deletion, microscopy) PMID:23697806
- mms19 (TFIIH regulator Mms19): mms19delta (deletion, microscopy) PMID:23697806
- pom1 (DYRK family cell polarity protein kinase Pom1): pom1+ (wild_type, Overexpression, microscopy) PMID:18197241
- sep1 (DNA-binding forkhead transcription factor Sep1): sep1delta (deletion, microscopy) PMID:23697806

Identifier: FYPO:0002460
Synonyms: viable branched curved cell; viable branched, curved cell during vegetative growth; viable branched, curved septated cell; viable branched, curved vegetative cell; viable branched, curved, elongated cell during vegetative growth; viable branched, elongated, curved septated cell
Parent terms: is a viable curved elongated vegetative cell; is a viable branched, elongated vegetative cell
